# NRL (neural retina leucine zipper)

Organism: Homo sapiens
Source: TFLink, small-scale evidence

Targets (4):
- NR2E3 (nuclear receptor subfamily 2 group E member 3): inferred by curator [TRRUST]; PMID 29087512, 18294621
- PDE6B (phosphodiesterase 6B): inferred by curator [TRRUST]; PMID 29087512, 12566383
- RBP3 (retinol binding protein 3): inferred by curator [TRRUST]; PMID 29087512, 15277472
- RHO (rhodopsin): inferred by curator [PAZAR, TRRUST]; PMID 11477108, 15277472, 18971253, 29087512, 12566383
